GO term: vascular endothelial growth factor receptor binding
Species: Xenopus laevis
Database: Gene Ontology annotations
Description: Binding to a vascular endothelial growth factor receptor.
Identifier: GO:0005172
Synonyms: VEGF receptor binding; VEGFR binding
Parent terms: is a cytokine receptor binding; is a growth factor receptor binding
Child terms with annotated genes: vascular endothelial growth factor receptor 3 binding (2)
Aspect: molecular function
Evidence codes: IEA electronic annotation

Genes annotated directly (1):
- vegfd.L (vascular endothelial growth factor D): enables, IEA

Further genes annotated to more specific terms (2):
- vegfc.L (vascular endothelial growth factor C L homeolog)
- vegfc.S (vascular endothelial growth factor C S homeolog)
